Relations of Homo sapiens ISYNA1 in curated interaction databases, through Pathway Commons

ISYNA1 interacts with ABCE1 (BioGRID) [PMID 25659154]; ACAA2 (BioGRID) [PMID 26344197]; ACE2 (BioGRID) [PMID 26344197]; ALDOA (BioGRID) [PMID 26344197]; ALDOC (BioGRID) [PMID 26344197]; ARHGDIA (BioGRID) [PMID 26344197]; CCNF (BioGRID) [PMID 36114006]; CDH1 (BioGRID) [PMID 25468996]; CFTR (IntAct) [PMID 29924966, 36012204]; CLEC16A (BioGRID) [PMID 36538041]; CLUAP1 (BioGRID) [PMID 29615496]; CSAG1 (IntAct) [PMID 32761762]; CSAG2 (IntAct) [PMID 32761762]; CSAG3 (IntAct) [PMID 32761762]; CUL3 (BioGRID) [PMID 35563538]; CUL4A (BioGRID) [PMID 32235678]; CYB5A (BioGRID) [PMID 26344197]; CYB5B (BioGRID) [PMID 26344197]; CYSRT1 (IntAct) [PMID 32296183]; DLD (BioGRID) [PMID 26344197]; DUSP14 (IntAct/BioGRID) [PMID 21988832]; ECHS1 (BioGRID) [PMID 26344197]; EEF2 (BioGRID) [PMID 26344197]; EGLN3 (BioGRID) [PMID 26972000]; ERN2 (BioGRID) [PMID 26344197].
ISYNA1 interacts with EZR (IntAct/BioGRID) [PMID 26344197, 29568061]; FBXW11 (BioGRID) [PMID 25515538]; GLRX3 (BioGRID) [PMID 26344197]; GRSF1 (BioGRID) [PMID 32645484]; HNRNPH2 (BioGRID) [PMID 26344197]; HSD17B10 (BioGRID) [PMID 26344197]; HSPA8 (IntAct/BioGRID) [PMID 29568061]; IKBKE (IntAct) [PMID 17353931]; IRAK1 (IntAct/BioGRID) [PMID 32707033]; MAP2K2 (IntAct/BioGRID) [PMID 32707033]; MAPT (IntAct) [PMID 35063084]; MSN (BioGRID) [PMID 26344197]; MYLK (IntAct/BioGRID) [PMID 32707033]; NAA30 (BioGRID) [PMID 33961781]; NAA40 (BioGRID) [PMID 33916271]; NACA2 (BioGRID) [PMID 26344197]; NME2 (IntAct) [PMID 17353931]; NRBP2 (IntAct/BioGRID) [PMID 32707033]; NTRK1 (BioGRID) [PMID 25921289]; OGT (BioGRID) [PMID 32994395]; PGD (BioGRID) [PMID 26344197]; PLD2 (BioGRID) [PMID 35007762]; PLEKHA4 (BioGRID) [PMID 31091453]; PLS1 (BioGRID) [PMID 26344197]; POT1 (IntAct/BioGRID) [PMID 21044950].
ISYNA1 interacts with PPIB (BioGRID) [PMID 26344197]; PPP2CA (IntAct/BioGRID/HPRD) [PMID 16169070]; PPT1 (BioGRID) [PMID 26217791]; PREP (BioGRID) [PMID 26344197]; PRNP (IntAct/BioGRID) [PMID 29791485]; PSMD9 (BioGRID) [PMID 26344197]; RDX (BioGRID) [PMID 26344197]; RPS6KL1 (IntAct/BioGRID) [PMID 32707033]; STK32C (IntAct/BioGRID) [PMID 32707033]; SUMO3 (BioGRID) [PMID 26344197]; TEX101 (IntAct/BioGRID) [PMID 30097533]; TPD52L1 (BioGRID) [PMID 26344197]; TRAF4 (IntAct/BioGRID) [PMID 25416956, 25910212]; TRIM14 (BioGRID) [PMID 29053956]; TRIM25 (BioGRID) [PMID 29117863]; TRIM67 (BioGRID) [PMID 36215168]; UBE2M (BioGRID) [PMID 28581483]; UCHL3 (BioGRID) [PMID 26344197]; ULK4 (IntAct/BioGRID) [PMID 32707033]; USE1 (IntAct) [PMID 19369418]; VCP (BioGRID) [PMID 26344197].